GO term: melatonin binding
Species: Gallus gallus
Database: Gene Ontology annotations
Description: Binding to melatonin.
Identifier: GO:1904408
Parent terms: is a binding
Aspect: molecular function
Evidence codes: IDA direct assay; IEA electronic annotation

Genes annotated directly (4):
- GPR50 (G protein-coupled receptor 50): enables, IDA (part of astrocyte) PMID:12203393; IEA
- MTNR1A (melatonin receptor 1A): enables, IDA (part of astrocyte) PMID:12203393; IEA
- MTNR1B (melatonin receptor 1B): enables, IEA
- NQO2 (NAD(P)H quinone dehydrogenase 2): enables, IEA
